detection of chemical stimulus involved in sensory perception of pain
Rattus norvegicus, Gene Ontology annotations

The series of events involved in the perception of pain in which a chemical stimulus is received and converted into a molecular signal.

Identifier: GO:0050968
Synonyms: perception of pain, detection of chemical stimulus; perception of pain, sensory detection of chemical stimulus; perception of pain, sensory transduction of chemical stimulus; sensory detection of chemical stimulus during perception of pain; sensory transduction of chemical stimulus during perception of pain
Parent terms: is a detection of chemical stimulus involved in sensory perception; part of sensory perception of pain
Aspect: biological process
Evidence codes: IBA biological aspect of ancestor; IDA direct assay; ISO sequence orthology

Genes annotated directly (4):
- Asic3 (acid sensing ion channel subunit 3): acts upstream of or within, ISO | involved in, IDA PMID:11120882
- Cartpt (CART prepropeptide): involved in, IDA PMID:12914986
- Trpa1 (transient receptor potential cation channel, subfamily A, member 1): acts upstream of or within, ISO | involved in, IBA
- Trpv1 (transient receptor potential cation channel, subfamily V, member 1): acts upstream of or within, ISO
